Gene set: Respiratory system_CT1_classical inflammatory monocyte
Species: Homo sapiens
Database: Harmonizome dataset HuBMAP ASCT+B Annotations
Link: http://purl.obolibrary.org/obo/CL_0000860
Set type: cell type
Association: gene-cell type associations from curated genetic association studies
Measurement: association by various assays and literature curation

Genes (11):
- C1orf162 (chromosome 1 open reading frame 162)
- CCR2 (C-C motif chemokine receptor 2)
- S100A9 (S100 calcium binding protein A9)
- FCN1 (ficolin 1)
- CD14 (CD14 molecule)
- CD53 (CD53 molecule)
- FCER1G (Fc epsilon receptor Ig)
- PTPRC (protein tyrosine phosphatase receptor type C)
- CORO1A (coronin 1A)
- CLEC7A (C-type lectin domain containing 7A)
- VCAN (versican)
